Transcription factor: FOXS1 (forkhead box S1)
Species: Homo sapiens
Database: ChEA3 tissue library, innate immunity
Content: genes co-expressed with the factor in samples of this tissue

Co-expressed genes (300):
TAS1R3, NDUFB4P8, NDUFA5P3, OR4K17, OR2X1P, MTCO2P3, OR5D14, OR1S1, CTD-2195M18.2, RP11-70K10.2, CTD-3233P19.7, AC010086.1, RPS27P22, RP11-760D2.12, OR52M1, HMGN2P30, RP11-775L16.1, AC009945.4, RP11-526K21.2, AC016694.2, NACAP7, SLC25A15P3, RP5-892G5.2, HLA-Z, ZNF705B,
CYMP, IGHV3-11, TRAV18, CLK3P2, EVX1, RP11-106D4.3, RP11-263C24.3, ZNF29P, DUX4L16, POM121L6P, AC141272.1, RP11-562A8.1, RP11-777F6.3, GTF2IP6, KRTAP5-4, C6orf58, KRT8P3, RP11-322D14.1, TMEM256P2, FMR1NB, CIMIP2C, ZDHHC20P4, TAS2R43, RPL31P52, HMGB1P45,
RP11-361M10.3, CIAPIN1P, HPR, POM121L14P, RP11-49K24.5, RNF138P1, RP11-883G10.1, RP11-430H12.2, RP11-403I13.10, RP11-157F20.1, RP11-280O24.3, HOXA4, DMBT1, AC006946.12, GTF2IP2, AC008746.5, AC019181.3, IGLV1-47, FDPSP6, RP11-723O4.3, RPSAP43, POU5F1P4, DQX1, RP11-173E2.1, RP11-344P13.3,
AC068134.10, CAPN13, RP11-792A8.3, RHOQP1, CTA-351J1.1, RP11-532F6.2, SERPINA2, ATP8A2P3, FRMD8P1, PRDM9, C20orf204, OFD1P17, CHRNG, DUX4L46, OCLM, RPL35AP21, AC093838.4, KRT72, RP11-23J18.1, ALOX12P2, FDPSP3, LRRC14B, COQ10A, SMARCE1P5, ATP2C2,
TM4SF18, RP11-486M3.3, PKHD1, PPIAP20, ATG9B, CPNE5, WDR87, SETP3, RP11-544A12.5, RP11-134K13.2, CTD-2062A1.2, NFE2L3P1, HMGB3P20, RIMBP2, KCTD11, IGKV3-15, FAM185BP, RP11-364L4.1, CT476828.21, CT476828.5, EFCAB8, CRACR2B, ZNF689, PDC, ANKRD34A,
ASLP1, PLSCR2, TNFRSF13B, HM190170.1, RP4-809F4.1, C10orf71, GLI1, CHST14, IGHV4-31, TMEM14EP, ZNF658B, LA16C-17H1.3, SLC7A6OS, ZNF586, RPL3P8, IGHJ3, DDX53, FCRL2, C19orf44, KCNJ10, RPSAP5, IGHV3-23, RPL21P7, CLRN1, RPL24P7,
RP11-156P1.2, RPS15AP10, OXSM, TMC1, CUZD1, IGHV3-48, RP4-612C19.2, POM121L7P, UBTFL8, ZNF461, UBA52P8, ZKSCAN3, RP11-435P24.2, RP11-5P18.1, ZIK1, SFMBT1, LRRC56, AC139085.2, CD19, IGHJ5, RBM22P4, PCDHA10, RPL7AP8, GRAPL, GPHRB,
HMGN1P10, CTC-457E21.5, RP11-546B8.5, RP11-130L8.3, LGALS14, RP11-678L1.1, WDR89, CNEP1R1, RP11-564A8.4, IGHV1OR15-1, RP11-294C11.4, KRT73, IGLJ3, ASS1P1, ZNF571, RP11-234N17.1, TMEM25, RAET1K, RP11-763B22.3, PCGF6, USPL1, SPIN3, RNF113A, PIF1, PAX4,
PTPRCAP, SLC36A3, RP11-20O24.1, CCDC74BP1, PGAM1P5, CC2D2B, YARS2, CDK4P1, RP1-140J1.4, PNPLA5, GOLGA8IP, SPACDR, CDHR2, RP11-10L12.2, LONP2, AC012513.4, ZNF860, FARP2, RP11-244E17.1, MYOT, MTM1, AC016582.2, NAALADL1, RP11-64C12.3, TUBGCP6,
AC090958.1, NUDT16L2P, NUP62CL, PPIAP29, PPT2, MMP20, ACTG1P16, ACSM6, UBE3D, PTCD2, PPEF1, DUX4L19, RP1-278E11.3, RP11-113D6.10, PMS2P9, ZKSCAN4, RP11-109L13.1, ANKRD20A2P, RP11-99A14.1, ANKRD20A11P, ZNF296, RPS26P31, ZBTB26, TMEM186, AC009245.3,
A1CF, RP11-293I14.2, RP11-1415C14.3, ZNF304, NPAS1, NSL1, PRX, GPR135, KCNT1, CCNYL2, EVPL, NLRC5, ZUP1, CLUL1, ISOC1, GPX6, DYDC2, ZNF669, SNTG1, RP11-760D2.13, ITGB7, NSUN5P2, DMBT1L1, KBTBD3, HNRNPA1P22,
IGHM, CDC40, CTB-31N19.2, RP11-290L7.5, GRM4, XAGE5, RPL23AP55, FAM238A, ASXL1, LBH, RP11-641C17.2, NR1I3, CIB1, MPV17L2, RP11-436H11.1, ENPP7P1, MYLK2, MYCT1, RPS4XP7, AC093162.5, DUXA, HNF4G, GAPDHP68, RP11-124L9.1, SMPD4P1
